Organism: Rattus norvegicus
Source: TFLink, small- and large-scale evidence

Targets (1):
Foxa2

Transcription factor: Irf1 (interferon regulatory factor 1)
